Hypogonadotropic Hypogonadism and Anosmia, Autosomal Dominant
Homo sapiens, Rat Genome Database disease ontology annotations

Identifier: DOID:9001871
Parent terms: is a Kallmann syndrome
Evidence codes: IAGP association of genotype and phenotype

Genes annotated directly (1):
- FGFR1 (fibroblast growth factor receptor 1): IAGP PMID:15845591; IAGP PMID:16764984; IAGP PMID:16882753
